# CSNK1G2

Organism: Homo sapiens
Source: Harmonizome dataset Pathway Commons Protein-Protein Interactions
Set type: interacting protein
Association: protein-protein associations from low-throughput or high-throughput protein-protein interaction data
Measurement: association by data aggregation

casein kinase 1, gamma 2.  (NCBI Entrez Gene Database, 1455)

Genes (127):
ABL1, ABL2, APP, ARR3, ARRB1, ARRB2, ATM, ATR, AURKA, AURKB, AXIN1, BLK, CALM1, CAMK2A, CAMK2B, CAMK2D, CAMKK2, CDC42, CDK1, CDK12, CDK2, CDK3, CDK5, CDK7, CDK9,
CERT1, CSK, CSNK1A1, CSNK1A1L, CSNK1D, CSNK1E, CSNK1G1, CSNK1G3, CSNK2A1, CSNK2A2, CSNK2B, DACT1, DBNDD2, DVL1, DVL2, DVL3, EPHA2, EPHA5, EPHA7, EPHB1, EPHB2, EPHB3, EPHB4, FER, FES,
FGR, FOXO1, FYN, FZD1, FZD2, GLI2, GSK3B, HCK, IGF1R, INSR, LRP5, LRP6, LYN, MAP3K1, MAP3K11, MAP3K2, MAP4K2, MAPK1, MAPK14, MAPK15, MAPK3, MELK, MTA1, MTOR, NCK1,
NEK9, NFATC2, NLK, NRF1, PAK4, PER1, PHKG2, PIK3C2A, PLK1, PPP1R14A, PRKAA1, PRKCG, PRKDC, PTK2, PTK2B, RAC1, RAP1GAP, ROCK2, RPS6KA1, RPS6KA3, RPS6KA4, RPS6KA6, RUNDC3B, SAG, SFN,
SGK1, SLK, SMAD3, SNCA, SRC, STK16, TBK1, TEC, TNK1, TP53, TRIM28, TYK2, UBC, ULK3, WDCP, WEE1, WNT1, WNT3A, WNT8A, WNT8B, YES1, YWHAB, YWHAE, YWHAG, YWHAH,
YWHAQ, YWHAZ

Link: http://www.ncbi.nlm.nih.gov/gene/1455
